Gene set: ML-2
Species: Homo sapiens
Database: Harmonizome dataset COSMIC Cell Line Gene Mutation Profiles
Set type: cell line
Association: gene-cell line associations by mutation of gene in cell line
Measurement: gene mutation by data aggregation

Genes (282):
ABCA12, ABRACL, ACACB, ACOXL, ACSF3, ACSM4, ACSS3, ADNP, AK2, ALCAM, ALG5, ANKRD24, ANKRD36C, ANKRD39, APOBEC4, APOL1, AQP8, ARHGAP21, ARL6IP4, ASB11, ATAD3B, ATP7B, ATPAF2, AUTS2, BCKDK,
BCR, BLNK, BPTF, C7, CAB39, CACNA1S, CACNA2D3, CACNA2D4, CACNG4, CASZ1, CBS, CC2D2A, CCDC124, CCDC136, CCND3, CD180, CD300C, CDC42EP3, CEACAM3, CEL, CELSR3, CENPT, CEP170, CEP350, CERKL,
CHRM5, CNTN6, COG5, COL4A2, COL5A3, COPB2, CORIN, CPEB1, CREBBP, CREG1, CRIM1, CSMD1, CSMD2, CSMD3, CSPG4, CYFIP1, CYP26A1, CYP2E1, DCAF4L1, DCTN2, DDX12P, DNAH10, DNAH17, DNASE1, DOCK1,
DPYSL5, DUSP13B, EIF2A, ELOVL5, ENPEP, ENTPD1, EPHA10, EPHB3, EPPK1, ERCC6, EXOSC10, F7, FAF2, FAM168A, FAT1, FBXL5, FCGBP, FHIP2B, FLRT1, FOXM1, FRMPD3, GALNT14, GALNT6, GBA2, GFRA2,
GGA3, GIT1, GLIPR2, GLUD2, GOLGA5, GOLGB1, GPD2, GPR142, GUCY1A2, HAVCR2, HLA-C, HMCN1, HOXA13, HPS4, HPS6, HSP90AA1, HSP90AB1, HSPG2, IARS1, IL25, IL2RG, IRGC, ITFG2, KANK1, KIF20B,
KIF24, KIF27, KLHL31, KMT2C, KMT2D, KRAS, KRTAP19-3, KRTAP19-4, KRTDAP, L1TD1, LAMA3, LGR5, LILRB1, LILRB5, LMOD3, LOX, LRP2, LRRC32, LUC7L, MBNL3, MCM7, MDM2, MDN1, ME2, MED12L,
MEP1A, MNMIP1, MPHOSPH9, MS4A15, MS4A8, MTHFD1L, MUC4, NCOA3, NEBL, NIPAL4, NLRP8, NOC2L, NOTCH1, NUP210L, OPN1MW, OR2A2, OR2AE1, OR2T33, OR4S2, OR51V1, OR52A1, OR5AR1, ORC1, PABPN1, PAWR,
PCDHA6, PCDHB5, PCDHG@, PCDHGA2, PDXDC1, PER3, PHYKPL, PIK3CG, PKDREJ, PKN1, PLA2G4E, PLA2G4F, PLBD1, PLCB3, PLEKHM2, PLEKHN1, PLK1, PLSCR4, POFUT2, POLL, PRB2, PRR23B, PSD3, PSME3, PTH2R,
PXDN, QPCTL, RAB11FIP2, RAB36, RAD51D, RASAL2, RBMXL3, RECQL4, RGMA, RHPN2, RPSA2, RRP9, SACS, SAR1B, SCN1A, SCYL1, SELPLG, SEMA6D, SETD1A, SHANK2, SIGLEC1, SLC10A2, SLC22A15, SLC24A2, SLC26A1,
SLC27A3, SLC5A8, SLFN11, SNX19, SON, SOX2, SPACA1, SPEG, SQLE, SRCAP, SRRT, STEAP1B, SULT1A1, SYNE2, TAF1C, TAFA2, TAP1, TAS2R10, TBXAS1, THSD7A, TIMP3, TLE4, TMEM87A, TNFRSF10D, TNFRSF4,
TNPO1, TOMM20L, TPO, TRAPPC12, TRMT11, TRNT1, TSFM, UHRF1, UHRF2, UIMC1, UMPS, UNC50, UNC79, USP5, VILL, WASF1, ZBTB21, ZBTB45, ZC3H12A, ZDHHC2, ZFP14, ZNF208, ZNF408, ZNF621, ZNF648,
ZNF69, ZNF716, ZNF721, ZNF778, ZNF835, ZNF875, ZRSR2P1
